Organism: Homo sapiens
Source: Harmonizome dataset GeneRIF Biological Term Annotations
Set type: biological term
Association: gene-biological term associations from literature-supported statements describing functions of genes
Measurement: association by literature curation

Genes (43):
AMH, ANOS1, AR, AXL, CHD7, DCAF17, F10, F5, FGF17, FGF8, FGFR1, GABRG3, GNRH1, GNRHR, IL17RD, INHA, INHBB, KISS1, KISS1R, KLK3, LHCGR, MCM9, MECP2, MT-TI, NDN,
NMT2, NR0B1, NR5A1, NSMF, OTUD4, PIN1, PRL, PROK2, PROKR2, PROP1, RNF216, SHANK3, SOX2, TAC3, TACR3, TNFSF11, TSPY1, WDR11

Gene list: hypogonadism
A gonadal disease that is characterized by diminished functional activity of the gonads. (Human Disease Ontology, DOID_1924)
